Organism: Caenorhabditis elegans
Source: Gene Ontology annotations
Aspect: molecular function
Evidence codes: IBA biological aspect of ancestor; IDA direct assay; IMP mutant phenotype

Genes annotated directly (5):
- jmjd-3.2 (JmjC domain-containing protein): enables, IBA
- utx-1 (JmjC domain-containing protein): enables, IBA
- jmjd-3.3 (JmjC domain-containing protein): enables, IBA
- jmjd-3.1 (JmjC domain-containing protein;Lysine-specific demethylase jmjd-3.1): enables, IDA PMID:17713478; IDA PMID:25124442; IMP PMID:25124442; IBA
- jmjd-1.2 (JmjC domain-containing protein;Lysine-specific demethylase 7 homolog): enables, IDA PMID:20346720; IMP PMID:20346720; IDA PMID:20567262; IDA PMID:26476455

GO term: histone H3K27me2/H3K27me3 demethylase activity
Catalysis of the removal of a methyl group from a tri- or a dimethyl-lysine residue at position 27 of the histone H3 protein. This is a dioxygenase reaction that is dependent on Fe(II) and 2-oxoglutarate.
Identifier: GO:0071558
Synonyms: histone H3-tri/di-methyl-lysine-27 demethylase activity
Parent terms: is a 2-oxoglutarate-dependent dioxygenase activity; is a histone H3 demethylase activity
